Organism: Homo sapiens
Source: Probes & Drugs

Targets (6):
- ACSL1 (acyl-CoA synthetase long chain family member 1): inhibitor; covalent
- BGLU7: inhibitor; covalent
- GLU1B: inhibitor; covalent
- PMP22 (peripheral myelin protein 22): biochemical pActivity 4.77
- ALDH1A1 (aldehyde dehydrogenase 1 family member A1): biochemical pActivity 5.05
- BGLA: inhibitor; covalent

Compound: PD002757
